positive regulation of myoblast fusion
Homo sapiens, miEAA, miRPathDB GO Biological process mature

microRNAs (1):
- hsa-miR-125a-5p
